inhibitory extracellular ligand-gated ion channel activity (GO:0005237)
Danio rerio, FishEnrichr library GO Molecular Function 2018

Set type: genes annotated to a Gene Ontology molecular function

Genes (16):
- glra4a (glycine receptor, alpha 4a)
- gabra3 (gamma-aminobutyric acid type A receptor subunit alpha3)
- gabrg1 (gamma-aminobutyric acid type A receptor subunit gamma1)
- gabra6b (gamma-aminobutyric acid type A receptor subunit alpha6b)
- gabra6a (gamma-aminobutyric acid type A receptor subunit alpha6a)
- gabra1 (gamma-aminobutyric acid type A receptor subunit alpha1)
- gabra4 (gamma-aminobutyric acid type A receptor subunit alpha4)
- glra2 (glycine receptor, alpha 2)
- gabra2a (gamma-aminobutyric acid type A receptor subunit alpha2a)
- glra4b (glycine receptor, alpha 4b)
- glrbb (glycine receptor, beta b)
- gabrg2 (gamma-aminobutyric acid type A receptor subunit gamma2)
- glra3 (glycine receptor, alpha 3)
- glra1 (glycine receptor, alpha 1)
- glrba (glycine receptor, beta a)
- gabra5 (gamma-aminobutyric acid type A receptor subunit alpha5)
